Gene list: gnrh1
Organism: Homo sapiens
Source: Harmonizome dataset GeneRIF Biological Term Annotations
Set type: biological term
Association: gene-biological term associations from literature-supported statements describing functions of genes
Measurement: association by literature curation
gonadotropin-releasing hormone 1 (luteinizing-releasing hormone). The protein encoded by this gene is secreted and then cleaved to form the 10 aa luteinizing hormone-releasing hormone (LHRH, also known as gonadoliberin-1), and prolactin release-inhibiting factor (also known as GnRH-associated peptide 1). LHRH stimulates the release of luteinizing and follicle stimulating hormones, which are important for reproduction. Mutation in this gene are associated with hypogonadotropic hypogonadism. Alternatively spliced transcript variants have been described for this gene. [provided by RefSeq, Jul 2012] (NCBI Entrez Gene Database, 2796)

Genes (9):
ANOS1, CGB3, FGFR1, GHRHR, GNRH1, GNRHR, KISS1R, NSMF, OTX2
